Gene set: handling
Species: Homo sapiens
Database: Harmonizome dataset GeneRIF Biological Term Annotations
Set type: biological term
Association: gene-biological term associations from literature-supported statements describing functions of genes
Measurement: association by literature curation

Genes (57):
- ABCC2 (ATP binding cassette subfamily C member 2)
- ACSM3 (acyl-CoA synthetase medium chain family member 3)
- ATG16L1 (autophagy related 16 like 1)
- ATOX1 (antioxidant 1 copper chaperone)
- ATP1A3 (ATPase Na+/K+ transporting subunit alpha 3)
- ATP2A1 (ATPase sarcoplasmic/endoplasmic reticulum Ca2+ transporting 1)
- ATP7B (ATPase copper transporting beta)
- BGLAP (bone gamma-carboxyglutamate protein)
- CACNA1S (calcium voltage-gated channel subunit alpha1 S)
- CASQ2 (calsequestrin 2)
- CASR (calcium sensing receptor)
- CD59 (CD59 molecule (CD59 blood group))
- CLCN5 (Cl-/H+ antiporter 5)
- DMD (dystrophin)
- DRD1 (dopamine receptor D1)
- F7 (coagulation factor VII)
- FGF23 (fibroblast growth factor 23)
- GLUD1 (glutamate dehydrogenase 1)
- GRK4 (G protein-coupled receptor kinase 4)
- GSTM1 (glutathione S-transferase mu 1)
- HAMP (hepcidin antimicrobial peptide)
- HFE (homeostatic iron regulator)
- ITPA (inosine triphosphatase)
- KCNJ10 (potassium inwardly rectifying channel subfamily J member 10)
- LNPEP (leucyl and cystinyl aminopeptidase)
- MEF2C (myocyte enhancer factor 2C)
- MICU2 (mitochondrial calcium uptake 2)
- NFATC2 (nuclear factor of activated T cells 2)
- NOS3 (nitric oxide synthase 3)
- NR3C2 (nuclear receptor subfamily 3 group C member 2)
- NTF3 (neurotrophin 3)
- NTRK3 (neurotrophic receptor tyrosine kinase 3)
- PDZK1 (PDZ domain containing 1)
- PNPLA2 (patatin like domain 2, triacylglycerol lipase)
- PPARGC1A (PPARG coactivator 1 alpha)
- PVALB (parvalbumin)
- RAB3B (RAB3B, member RAS oncogene family)
- RYR1 (ryanodine receptor 1)
- RYR2 (ryanodine receptor 2)
- SLC15A1 (solute carrier family 15 member 1)
- SLC15A2 (solute carrier family 15 member 2)
- SLC22A1 (solute carrier family 22 member 1)
- SLC22A12 (solute carrier family 22 member 12)
- SLC22A5 (solute carrier family 22 member 5)
- SLC27A4 (solute carrier family 27 member 4)
- SLC28A3 (solute carrier family 28 member 3)
- SLC29A1 (solute carrier family 29 member 1 (Augustine blood group))
- SLC34A1 (solute carrier family 34 member 1)
- SLC7A5 (solute carrier family 7 member 5)
- SLCO1B1 (solute carrier organic anion transporter family member 1B1)
- SLCO1B3 (solute carrier organic anion transporter family member 1B3)
- SNCA (synuclein alpha)
- SRF (serum response factor)
- TMPRSS6 (transmembrane serine protease 6)
- TPM1 (tropomyosin 1)
- TRPM6 (transient receptor potential cation channel subfamily M member 6)
- TRPM8 (transient receptor potential cation channel subfamily M member 8)
